# regulation of skeletal muscle contraction by action potential

Organism: Gallus gallus
Source: Gene Ontology annotations
Aspect: biological process
Evidence codes: IEA electronic annotation

Any action potential process that regulates skeletal muscle contraction.

Genes annotated directly (1):
- SCN4A (sodium voltage-gated channel alpha subunit 4): involved in, IEA

Identifier: GO:0100001
Parent terms: is a action potential; is a regulation of skeletal muscle contraction
